mmu-miR-20b-5p (part 1 of 2)
Mus musculus, DIANA-TarBase v9

Targets supported by HITS-CLIP (6198):
Vapb, Cd2bp2, Dio2, Ikzf4, Fosl2, Mars1, Thy1, Epha1, Micall1, Srrm4, Mcm2, Ppp1r7, Alb, Lats1, Fbxo5, Akap1, Sdc2, Phc3, Atxn7, Nt5dc1, Dusp7, Aldh1b1, Pygo2, Xtbd1, Maf1,
Sh3rf1, Mrpl39, Pi4kb, Bmpr1a, Flcn, Arfgap3, Pttg1ip, Abcf1, Laptm5, Akr1c6, Vtn, Mmachc, Traf7, Ywhab, Fbxo21, Ttr, Cnot7, Uqcrc2, Uhrf2, Zzef1, Ift70b, Thra, Epb41l3, Sumo1, Frat2,
Ahnak, Ssh2, Rell1, Taok1, Sephs1, Gatad2b, Nfe2l1, Cpsf6, Wdr7, Phlpp2, Fcho1, Mau2, Rnf146, Mustn1, Rsf1, Rhou, Taf4, Ttc17, Oard1, Pabpc1, Lrrc32, Cndp2, Dgat1, Wdr6, H3c6,
Slc25a23, Serpina12, Sec61b, Nmt2, Ttc38, Cd151, Zmym4, Cep350, Ccnb2, Parp6, Rad54l, Anxa1, Snx17, Pcna, Necap1, Cd2ap, Csnk1a1, Decr1, Itpk1, Zdhhc13, Synrg, Hr, Dgkd, Rps27l, Ect2,
Chmp1b2, Zfp385a, Rnf2, Septin7, Ebf1, Mgat4a, Fgf2, Hip1r, Bcor, Adam1a, Gpd2, Kif21a, Nop16, Nxf1, Dcbld1, Sel1l, Lrp5, Akirin2, Araf, Ap2b1, Edn1, Dnmbp, Cox5a, Snrnp200, Rab6b,
Baz1a, Lactb2, Itm2b, Ccnd2, Lemd3, Polq, Cnot2, Sema4c, Phlda3, Slc22a23, Lrrc8d, Utp18, Creb3, Pdha1, Dapk3, Clk1, Scarf2, Zfyve21, Ccsap, Frmpd1, 2310033P09Rik, Myf5, Cibar1, Prkag2, Brwd1,
Yipf5, Smc5, Abhd17c, Pdcd4, Nectin3, Sack1g, Colgalt1, Neurl4, Srgap2, Srpk2, Zfp994, Cldn4, Lman2, Zfp473, Haspin, Nup50, Plxna2, A130010J15Rik, Clpx, Ces1f, Nat8f2, Clptm1, Foxp1, Rbm39, Tet2,
Pigc, Gimap3, Pi15, Mup7, Asxl2, Gm21985, Ndufa9, Hgf, Kmo, Capn15, Lrig1, Trim44, Abcf2, Ylpm1, Akna, Rassf2, Hpse, Nbeal1, Acly, Pfkp, Zbtb7c, H13, Ostf1, Tbk1, Dctn3,
Strn3, Trim28, Srrm2, Steap4, Calu, Adck1, Tbc1d15, Csnk1g2, Adipor2, Slc4a2, Hsf2, Cpap, Inpp5b, Cers5, Tbc1d8b, Mastl, Cbx2, Lta4h, Aff3, Tcaim, Hsd17b12, Il7r, Tasor, Col18a1, Arnt,
Larp1b, Ncln, Atp6ap2, Raver1, Zscan29, Actr3, Iqcb1, Tspan5, Eps8, Ddx3x, Arf1, Kif3a, Itga4, Nherf1, Prkch, Igtp, Micu1, Aaas, Slc25a39, Fbxo11, Usp42, Epc1, Jag1, Hmga2, Nup214,
Qpctl, Man1a, Laptm4b, St3gal1, Gcnt4, Sirt4, St3gal5, Tm9sf1, Lamp2, Jazf1, Ssb, Prkar1a, Chic1, Srsf9, Onecut1, Vgll3, Crebbp, Onecut2, Zfp740, Tmem129, Apob, Ino80d, Tbl1xr1, Clk3, Drap1,
Mrps30, Tcf7l2, Atp11b, Fnbp1, Myl12a, Gstm6, Fadd, Agpat4, Tnfrsf22, Rel, Bmp8b, Iffo2, Dyrk2, Cdc7, Atad5, Klhl21, Ash1l, Tnfaip8, Arhgap5, Mllt11, Dse, Arhgap17, Cyp3a11, 4930453N24Rik, Pts,
Tm9sf2, Cep170b, Col1a1, mt-Nd2, Mast4, Rcan3, Exoc6, Sumf1, Gpalpp1, Trim37, Ddr1, Bpnt2, Tmem131l, Btg2, Acad8, Arfgef1, Enc1, Prkaca, Flnb, Nedd1, Wrn, Wdr89, Cacul1, Reln, Fmnl3,
Rnf103, Niban1, Selenos, Snn, 0610030E20Rik, Enpp5, Ston1, Ptpn21, Pfkfb3, Mgat2, Lcp2, Gapvd1, Acsl5, Prr14, Ap2a1, Tacc1, Zfp655, Unkl, Dtl, Rfng, Pura, Gid8, Dusp11, Htatsf1, Usp12,
Setd2, Per1, Iars2, Fbln5, Rfc3, Stat3, Mrps10, Neto2, Pdp1, Fscn1, Slc25a26, Grhpr, Drp2, Atp6v1b2, Tut7, Ivd, Rwdd4a, Bend5, Fndc5, Zc3h15, Hps1, Cfi, Zbtb38, Gatb, Ddb1,
Csnk2a2, Nectin2, Fam149b, Ndufs2, Ncdn, Med24, Scoc, Smchd1, Sufu, Srsf6, Lcn2, Atp5pb, Sanbr, Patj, Nfkb1, Jmjd1c, Ghitm, P2ry12, Fhip2a, Dnmt1, Cnp, Adprm, Gdf11, Ciao1, Gbp3,
Katnip, Mydgf, Rars1, Fbxl20, Tpcn1, Zbtb20, Ergic2, Ifitm3, Slc12a2, Fars2, Foxo1, Lef1, Htatip2, Casp8ap2, Senp6, Dnajc9, Dennd2c, Tbc1d22b, Dcaf12, Smarcc2, Mcc, Ormdl2, Pom121, Tdrd7, Mtnap1,
Erbb2, Brwd3, Zfp687, Znrf1, Was, Alpk3, Ppp2r5d, Usp28, U2surp, Hpx, Rpl7l1, Lrif1, Prag1, Zfp329, Degs1, Hnrnpc, Pou6f1, Tpm1, Crbn, Prkaa1, Rbm14, Megf8, Mavs, Galnt10, Pdlim5,
Ets2, Auh, Prkar2a, Cln6, Mapre3, Eloa, Hnrnph1, Fgfr1, Gigyf1, Wdr47, Dsc2, Gls, Carns1, Hs3st3b1, Ccdc9b, Idi1, Nup35, Dna2, Kif22, Spart, Arl4a, Tnfrsf8, Cirbp, Mlh3, Sla,
Fubp3, C9orf72, Mgat3, Golim4, Cyb561a3, Aspm, Tmem64, Prr13, Sec14l2, Tjp1, Cd200, Hoxa9, Mmp15, Itgb8, Faf1, Cyp4f14, H1f3, Dyrk3, Creg1, Sdc4, Arhgap18, Cbr4, Msh6, Msln, Pdcd11,
Plk2, Galnt7, Mmp24os1, Icos, Ctnnb1, Isy1, Tubb4b, Mtmr1, Tiparp, Chd1, Upf2, Rpl31, Ahctf1, Ap1s2, Gtf3c1, Nop9, Fbxw7, Far1, Ppp3ca, Zfp280c, Cd37, Nipa2, Plekha1, Cct5, Dhx58,
Cln3, Zscan12, Nup155, Trappc8, Nanos1, Osmr, Sh3pxd2a, Abcc2, Ppp2cb, Lyst, Srsf11, Ppp2ca, Trio, Pnn, Fitm2, Ankrd27, Rab11fip1, Il17ra, Ccdc126, Tada1, Chac1, Fam117a, Pcmtd1, Rpp40, Gramd1a,
Nkap, Runx3, Epcip, Pla2r1, Mrrf, Fbxo45, 1810030O07Rik, Sft2d3, Mrps6, Klf6, Usp22, Ppp1r12a, Zfp622, Pskh1, Lrfn4, Stab1, Aebp2, Itsn2, G3bp2, Lsm14b, Gtf2f1, Clock, Chmp1b, Zfp36l2, Anp32b,
Adk, Tlk1, Adam10, Tmub2, Slc39a14, Esr1, Ddx5, Dnmt3a, Rhobtb3, Cpe, Dhx30, Pcnx1, Gpam, Obsl1, Ripor2, Cd55, Msrb1, Cpsf4, Ptpn12, Foxj2, Vcan, Stimate, Rab3gap1, Mapk8ip3, Pxn,
Kif3b, Rpia, Nae1, Chst3, Inpp1, Ubqln2, Srp68, Ssr3, Ccp110, Zbtb26, Letm1, Appl1, Phkb, Itm2c, Yod1, Spindoc, Zfp513, Ubl4a, Lgals8, Zup1, Tcea1, Nme4, Tbc1d10b, Mycbp, S1pr1,
Rnf24, Tgm2, Itpripl2, Tap1, Utp14b, Syf2, Wipf2, Dpf2, Hectd2, Ces1d, Prdm1, Kif21b, Atxn7l3b, Slc50a1, Psma2, Klf11, Mtch1, Zfp263, Fam43a, Golm1, Abracl, Bcl6, Thnsl1, Nploc4, Arid1b,
Crabp2, Il2rg, Epb41, Dnm2, Epb41l4b, Tbc1d20, Rp2, Impdh1, Zfp143, Nisch, Slc17a2, Slc30a1, Nsun2, Drosha, Slc41a2, Dnajc18, 2700049A03Rik, Mex3d, Lonp2, Epc2, Extl3, Gsn, B4galt5, Pgap2, Nmral1,
Klk10, Nckap1, Esyt2, Nfe2l2, Foxo4, Mbd6, Zeb1, Cstf3, Fgf13, Phf3, Cnih4, Mitf, Ccar1, Mmadhc, Pld1, Pank2, Adgrl1, Aldh7a1, Mmaa, Pter, Kcnj2, Frmd4a, Ctsa, Abhd18, Ifrd1,
Foxn3, Gss, Tacc2, Fam53c, Septin9, Asgr2, Git2, Zfp26, Xpr1, Metrnl, Ints8, Cacna1s, Zranb1, Fbrsl1, Mcm7, Mug1, Cep76, Zfp748, Ints6l, Lrba, Numb, A930004D18Rik, Ankrd52, Slc16a10, Eng,
Mgat1, Cetn2, Six4, Akr1d1, Lrig2, Sp3, Elovl6, Elk4, Nt5dc3, Rasgrp2, Vgll4, Errfi1, Nlrc3, Ttc19, Fam98a, Zfp609, Naa38, Trap1, Mef2c, Luzp1, Arhgap9, Gm20604, Usp10, Tex10, Ap3b1,
Slc25a12, Ikzf3, Cnst, Ercc6, Msrb3, Mtrex, Maco1, Neb, Pus1, Kdm4c, Sap30, Rgn, Impa2, Ugcg, Ubap2l, Snrpb, Pes1, Poldip2, Kcmf1, Eef1g, St3gal6, Exoc2, Cntrl, Ptprc, Sdccag8,
Nbas, Spry1, Uqcrc1, Hspg2, Plg, Slc1a2, Myh8, Alox5, Adipor1, Fosl1, Tnfrsf26, Trim56, Tsn, Siae, Zpr1, Sec23ip, Cdk5r1, Cbll1, Grb2, Aste1, Tcp11l2, Smad4, Mbtd1, Cpne3, Eci2,
Usp47, Med15, Fndc3a, Diablo, Mgarp, Il1rn, Slc30a6, Cd247, Cnot1, Myo1g, 5031439G07Rik, Ankrd10, Bcl11b, Eppk1, Sass6, Plekha3, Ywhae, Rgs16, Nr1h2, Neu3, Taok2, Phf6, Bicd2, Senp1, Tmco1,
Yipf6, Drg1, C2cd2, Pnpla8, Rbm15b, Azin1, Tuba4a, Klc1, Chrac1, Nfatc3, Ptpn6, Asf1b, Cyp2d22, Ccny, Slc35b3, Atg14, Ptges3, Mto1, Mtr, Mideas, Rassf8, Ago2, Kif23, Papola, Abi1,
Fntb, Phf23, Ppp2r5c, Nxt2, Ddx10, Llgl1, Dynlt2b, Zdhhc21, Cggbp1, Map2k1, Lats2, Ccdc6, Notch3, Tst, Frrs1, Casz1, Egfr, Gabpb1, Ranbp9, Tspan4, Osbpl9, Raf1, Pcm1, Flrt2, Ifi47,
Hs1bp3, Rad17, Cyp2j5, Arb2a, Rab3ip, Smim12, Dip2b, Irs2, Ube2l3, Actn3, Ppp6r1, Glrx, Zkscan3, Pde4b, Cars1, Slc9a1, Cryl1, Zfp646, Dhx15, Ccn2, Oit3, Vcpkmt, Anxa3, Stx7, Palm3,
Zfp512, Ttc8, Gask1a, Postn, Mrpl34, Pole3, Entpd1, Zcchc8, Tyk2, Gab1, Irak4, Eif5, Dars1, Xpo4, Umad1, Ptprd, Sdha, Snx30, Atad2b, Fhip1a, Gpi1, Phf20l1, Tex2, Atrip, Syde1,
Dnajb4, Arhgdia, Has2, Tfg, Mbtps2, Rbl1, Lgals9, Mob1b, Ier5, Top2b, Nkrf, Lgals7, Apoa1, Plekha5, Fam161b, Fbxo8, Mroh1, Rbbp6, Poll, Gnl1, Trip12, Lcmt2, Chst14, Ahcyl1, Amd1,
Phf8, Irf4, Prim1, Obscn, Slc30a9, Atp8a1, Dcp2, Dedd2, Rdh12, Pygl, Tmem147, Tnfsf9, Atxn7l3, Tnfaip1, Bbc3, Dnal1, Acot9, Irf2, Heg1, Dap3, Agfg1, Ttpa, Paqr3, Arl6ip1, Arhgef10,
Hgsnat, Tcerg1, Ca5a, Psmb7, Arl6ip6, Mcl1, Fbxl18, Nkapd1, Picalm, Arl13b, AI837181, Lamp1, Champ1, Zfp772, Akr1c14, Supv3l1, Cdh8, Spata2, Rnf185, Lrp4, Slc22a7, Mapk1, Zswim6, Slc15a4, Pdcd1lg2,
Slc9a8, Parvb, Mtf1, Pcdhgc3, Mib1, Mia2, Ociad1, Ckap2l, Fkbp8, Afg3l2, Arhgef37, Itch, Ablim3, Rnf152, Cox8a, Ubfd1, Cyp4a14, Erlin1, Topors, Ctnnbl1, Kremen1, Lpar4, Prkab2, Usp4, Lmbrd2,
Myo1c, Lrpap1, Plaa, Slc25a36, Runx1, Snx16, Rictor, Exosc4, Tmem248, Caml, Ccdc174, Serpina1b, Cnnm4, Erbin, Sik1, Dpp4, Ptdss1, Wdr11, Emc10, Rnf213, Nop2, Dctn5, Deptor, Prrx2, Actr10,
Zfta, Ralgapb, Rcc2, Gstm3, Zbtb41, Mier2, Srpra, Tsc2, Ccdc93, Proser2, Actn1, Atp6ap1, Krit1, Uba6, Ccr7, Tsnax, Tceal8, Bckdha, Ankrd13a, Zswim3, Phf5a, Mthfd2, Tmem167, Smim10l2a, Nadk,
Serpine1, Serhl, Ddi2, Dcun1d4, Nvl, Zmat2, Rsbn1l, Dbp, Chd9, Fnip1, Trim23, Tusc2, Pcyt2, Arhgef12, Vps26c, Ttc21b, Mob3c, Bltp3b, Rbm33, Chchd4, Ostm1, Cstf2, Slc45a3, Syce2, G0s2,
Ttc27, Styxl2, Cast, Aftph, Coq10b, Ptgr3, Cdon, Stk40, Zdhhc15, Mmd, Taf3, Smurf1, Tmem181a, Cdkn1a, Pik3ap1, Gsta3, Mob3b, Cyp1a2, Eed, Unc93b1, Nme1-nme2, Nr2c1, Eif4b, Tsc22d2, Pde4a,
Vps13c, Hsd17b4, Sh3gl1, Aggf1, Togaram1, Nudt12, Cldnd1, Rps24, Islr, Cyfip2, Stk35, Iqgap1, Selenoh, Api5, Socs4, Rnmt, Gpr18, Coq9, Tbc1d31, Tes, Dip2a, Armcx1, Rnf43, Anxa6, Cenpw,
Tent5c, Trmt11, Slc31a2, Sqor, Spast, Itpr2, Cdk1, Gan, Fos, Usp38, Mxra7, Cat, Gga1, Lancl2, Ptcd1, Gcfc2, Simc1, Csnk1g3, Glmn, Adamtsl3, Ints10, Mdh1, Zfp871, Nmnat1, Hmgcs1,
Cbfa2t2, Taf4b, Kdm1b, Hltf, Aldh1a7, Eef2, Ranbp2, Psmd2, Gbp8, Dcaf6, Nup88, Pphln1, Tfam, Plekhg5, Scarb1, Med14, Zbtb21, Abcg2, Cyp51, Usp46, Rasl11b, Calm1, Kdm3a, Hyou1, Tmem126b,
Dctn2, Mrpl35, Foxn2, Elavl1, Abraxas2, Ebpl, Pak1ip1, Atp2c1, Cdin1, Dstyk, Cope, Tob1, Mettl8, Stom, Eprs1, Znrf2, Kbtbd11, Lrrc17, Uqcrfs1, Ryr1, Igf1, Aldh6a1, Cd83, Plscr3, Zfx,
Srebf2, Ippk, Acsm1, Eif3i, Ftcd, Phtf2, Gbe1, Nceh1, Slc12a7, Klb, Sap18, Slc9a6, Fkbp15, Plekhb2, Bmp1, Fstl1, Nek7, Rela, Zfand4, Gpm6b, Atg13, Ndufs4, Med13l, Vangl1, Gpr160,
Ephx1, Slamf7, Tmem87b, Chst1, Gm49339, Erp44, Bcs1l, Metap2, Eif1, Smarcb1, Thada, Aco2, Cpne8, Med16, Vasn, Ufl1, Mark4, Khsrp, Pik3cb, Sowahc, Apc, Gnas, Ube2k, Wdcp, Dpp8,
Sugt1, Zc3h14, Pds5a, Ccng1, Zfp51, Brd1, Dhx33, Tmem154, Aldh5a1, Cyp27a1, Ghr, Dcaf1, Elf2, Fyn, Irak2, Reep3, Zdhhc3, Dpy19l4, Nt5c3, Slc16a1, Immt, Erg28, Cul2, Atg16l1, Slc39a9,
Nlrc5, Gprc5b, Clic4, Il1r1, Zfp41, Ccdc25, Mast2, Adap1, Gpsm2, Asb8, Ccdc50, Mettl26, Spag9, Canx, Gimap8, Rab34, Prps2, Yy1, Sgtb, Ak2, Atxn1, Ppp2r5a, Rhob, Tbl1x, Cdk19,
Cnot12, Svil, Dis3l, Fzd3, Hook3, Topbp1, Xbp1, Agfg2, Slc35b1, Zfp367, AW209491, Pimreg, Pgs1, Etfdh, Grn, Ptpn1, E2f2, Asph, Bacc1, Bcl9l, Tmem39b, Gabpb2, Arhgap21, Cip2a, Spopl,
Il21r, Umps, Sphk2, Adck5, Acsl3, Calcoco1, Slc35d1, Abhd14b, Lig3, Msantd4, Senp5, Serpine2, Ezh2, Klhl42, Vezt, Sidt2, Tmem62, Cebpd, Ppm1h, Pbrm1, F5, Klhdc10, Slc25a37, Zfp326, Hsd3b7,
Ubr7, Sh3gl3, Ube2w, Hk1, Acsl6, Eif2b2, Amacr, Rdh14, Msn, Oxsr1, Zfp119b, Zbtb37, Bag4, Pole, Zkscan1, D030056L22Rik, Mcm3ap, Kras, Aida, Spata1, Ski, Chml, Cdc16, Rasgrp1, Bet1l,
Slc10a7, Spcs2, Pfkm, Tars3, Dock5, Popdc1, Pde5a, Zkscan8, Egr1, Brd2, F2, Plcl1, Srsf1, Dpp9, Pdia6, Cib1, Nap1l1, Pkm, Sgpl1, Cdk8, Uhmk1, Rtcb, Serpinf2, Sde2, Garem1,
Slain1, Tmem175, Hmmr, Agt, Ncstn, Ankfy1, Dcun1d3, Olfml1, Sh3bp2, Smad6, Aqp1, Zer1, Crp, Nampt, Fbxl3, Ufd1, Hal, Peak1, Dicer1, Epb41l1, Sacs, Ndufb8, Morc2a, Nudt4, Rnf216,
Ndfip1, Cdca4, Abca6, Slc25a20, Hadha, Stx6, Tmx1, Hprt1, Ccdc186, Fgl1, Tnks, Lratd2, Spty2d1, Utrn, Gpr161, Atg2b, M6pr, Syt11, Rundc1, Rad9a, Cdc37l1, Arl8a, Slc43a3, Syne1, Oxr1,
Cpsf7, Coro2b, Dazap2, Psma7, Med12, Malt1, Rrp1b, Ndrg4, Plekhh1, Kdelr3, Mis18a, Cyth1, 1700010I14Rik, Skp1, Ppm1a, Gtf2h4, Cox17, Pspc1, Zfp597, Bhlhe41, Afdn, Baz1b, Ints12, Acox1, Fzd5,
Sbno1, Sf3b5, Pitpna, Vps13d, Tnfaip8l1, Anapc2, Ncbp3, Rara, Ptpn5, Mta3, Prrx1, Cfl1, Zfp948, Pik3ca, Phtf1, Zc3h7b, Dennd4a, Atad2, Kdsr, Nbr1, Igsf3, Mcm5, Fcho2, Ppfia1, Nedd4,
Desi2, Hmgcl, Slc5a3, Fmr1, Tbc1d1, Tgfb3, Gpd1l, Pecam1, Prpf40a, Slc26a1, Pdlim3, Atf4, Cep170, Eml4, Hmg20a, Celsr1, Alkbh5, Chst2, Hnrnpd, Slc35f5, Usp34, Chp1, Mical1, Casq1, Smarcc1,
Adam19, Rraga, Eif4g1, Grcc10, Cnih1, Plcd1, Pum2, Prkd3, Ik, Pde7a, Wls, Hpf1, Clasp1, Zfp69, Ftsj1, Usp5, Abhd16a, Cog1, Rrm1, Sdf4, Cabin1, Frs2, Psmd9, Smc2, Vbp1,
Adm, Irgm2, Ccnd3, Inhba, Cd74, Eif4ebp1, BC005561, Ptprf, Pptc7, Dusp18, Riok1, Mlh1, Ugdh, Agap1, Clk2, Id2, Synj2, Plekhj1, Polr3a, Hif1an, Zcchc4, Ces1e, Cracr2a, Knstrn, Cyp20a1,
Prrc2c, Tmem87a, Siva1, Urgcp, Ptpn7, Cyb5b, Ptpn2, Medag, Gnaq, Flna, Def6, Nab1, Idh3g, Zfp1, Pif1, Letmd1, Brd4, Piezo1, Fmnl1, BC005537, Plagl2, Hectd1, Ms4a4b, Cep85, Ctcf,
Fbp1, Osbpl8, Prkag1, Asns, Elovl1, Cdkn2aip, Abcc3, Syncrip, Macf1, Aqr, Mbd2, Ankrd23, Slc17a5, Gxylt2, Trmt5, Naif1, Srgap3, Thumpd1, Enpp3, Atp2a2, Zrsr1, Xk, Ncoa3, Gpatch8, Pfas,
Upp2, Cav1, Eef1akmt4, Dennd11, Pno1, Miga2, Gripap1, Cdc42se1, Rbm25, Trps1, B230219D22Rik, Sord, Zbp1, Arrdc3, Cops7a, Tshz1, Spred3, Ddx46, Abca1, Sh2b3, Mtmr2, Setd1b, Rabggtb, Sgcg, Amfr,
Cdc23, Psmb8, Dcun1d2, Mid1ip1, Zfp568, Serpina1a, Slc9a7, Tmt1b, Rab11b, Mylk, Nup205, Med23, Manea, Srp14, Cav2, Rbm12, Zfp148, Prrc1, Ca12, Cd82, Mbd5, Etv3, Sox9, Cotl1, Slc30a7,
Rabgap1l, Hipk1, Vps13a, Garin3, Tmem35b, Ppp1r12c, Vasp, Traf2, Abcc4, Lonrf3, Rps6ka1, Trim63, Hmgcr, Hacl1, Aqp9, Abhd13, Ern1, Yipf2, Ahr, Tdp2, Lcmt1, Slc2a6, Fxyd5, Aldh1l1, Foxq1,
Thg1l, Zbtb25, Pmpca, Pcx, 4833420G17Rik, Lsg1, Tead1, Hccs, Zdhhc8, Nsun6, Spryd4, Ppfibp1, Acox2, Ift57, Wsb2, Marchf6, Rfx5, Mbtps1, Nsun4, Mrps24, Tbx21, Psma1, Zdhhc9, Esd, Zdhhc1,
Ndufs1, E2f1, Kctd12, Rock2, Akr1c20, Lcor, Zmym2, Fam76b, Chd6, Rhbdf2, Atg4c, Mylpf, Fmo5, Ube2q1, Tmcc3, Psd3, Lipa, Itpr3, Sp1, Hspa5, Tor1aip2, Luc7l3, Pdap1, Fpgs, Rpl9,
Rdh10, Zfp354c, Diaph3, Eif3a, Lmnb1, Tnpo2, Ddit4, Cdv3, Arid2, Tns2, Pdcd5, Aprt, Zhx1, Proc, Polr1d, Gpr34, Pik3cd, Rnf11, Sart1, Akt3, Ttll12, Nfkbiz, Yars2, Anxa7, Ccdc141,
Coa5, Heca, Ddx19b, Ckap5, Ttll5, Mtpap, Cpsf1, Mrpl32, Alg13, Dhx29, Pex19, Fbxo22, Rsbn1, Rab11fip2, Erbb3, Thbs2, Msl1, Uox, Qprt, Olfm1, Ugt2b5, Npc2, Zwint, Mgst1, Jmy,
Dffa, Matr3, Septin2, Hcfc2, Mphosph9, Pyroxd2, Myh10, Daglb, Brpf3, Prrc2b, Paxip1, Btd, P3h4, Dync1i2, Fbxl8, Rapgef4, Satb2, Fermt2, Klf2, Cep43, Zbtb1, Rpl4, Csf1, Cmah, R3hdm2,
Golm2, Rnf169, Ifi35, Scd1, Plag1, Hao1, Bhmt2, Psap, Srp72, Cyfip1, Kdm6b, Pdlim7, Prkaa2, Dido1, Cep41, Helb, Ppp2r5e, Ypel4, Pank3, Apaf1, Zfp36, Mrtfa, Dbn1, Hgd, Tpm4,
Rdh13, Ncapg, Pnpla2, Ccdc88a, Tfap4, Col17a1, Xiap, Gspt1, Lbh, Stip1, Stk11, Retsat, Psme2b, Asap2, Emc1, Flii, Supt5, Papolg, Lefty1, Dctn1, Tkt, Smc4, Slco2b1, Zbtb11, Ypel2,
Irf2bpl, Ldlrap1, Rmdn3, Fga, Slc38a9, Snrk, Tmem131, Bnip2, Nup37, Capn2, Mfsd6, Terf2ip, Tbc1d12, Tmed5, Adamts7, Nol4l, Ptp4a1, Megf10, Cog8, Bkgd, Prkdc, Imp3, Nagk, Pag1, Crlf3,
Sbf1, Psen1, P4ha2, Rbp4, Hinfp, Golt1b, Myo1b, Tnfrsf18, Dhcr24, Traf1, Ap2a2, Lmbrd1, Slain2, Snx9, Epm2a, Kntc1, Pten, Erf, Mrpl20, L2hgdh, Slc25a10, Rad51c, Mov10, Mkrn1, Ndufv2,
Uck2, Myh4, Mtmr9, Fiz1, Kbtbd2, Wdr1, Chchd3, Relch, Rnd3, Uimc1, Slc1a5, Myd88, Cbx6, Olfml3, Stk38, Pdpr, Pnma8b, Myo10, Nav1, Dnajc16, Nuf2, Rhbdd1, Slc25a40, Spin1, Tnfsf8,
Qsox2, Ganab, Kif2a, Zfp954, Ap5m1, Mmp2, Tsr1, Zmym6, Camk1d, Tkfc, Unc119b, Ebp, Prpf4b, Pik3c2a, Lars1, Adar, C3, Ube2d1, Dph5, Casp2, Acadvl, Lss, Kdelr1, Ttpal, Nup85,
Dnajc8, Stat4, Ilk, Acbd7, Nacc2, Slc29a2, Tuba1b, Skil, Ipo5, Herc1, Hsd3b3, Fam193a, Ric8b, Erap1, Gnai2, Lmtk2, Cct4, Parp12, Cxxc5, Tpcn2, Map3k4, Hbs1l, Dnajb5, Crot, Pak2,
Swap70, Gcc2, Aldh8a1, Ipo11, Obi1, Rad54l2, Gtf3c3, Ell, Enpp1, Vim, Foxk1, Anxa4, Tspo, Trip11, Fads1, Zfp281, Cinp, Rnasel, Chmp1a, Mms22l, Fbrs, Arl5b, Dixdc1, Nr2f6, Angel2,
Hsp90b1, Appbp2, Fam168a, Septin10, BC035044, Slc25a42, Hspa4, Gpcpd1, Anapc4, Cfap97, Stra6l, Qki, Marchf8, Myl4, Smad5, Ube2z, Cd38, Rbfa, Uspl1, Slbp, Prpf6, N4bp2, C6, Pigk, Stat1,
Ndufaf6, Thap1, Cyth2, Ncam1, Zfp362, Mpp7, Dkc1, Vezf1, Wdr3, Med19, Heatr5b, Samtor, Abhd3, Vps52, Nrdc, Trim30d, Kif27, Capza2, Hnrnpul2, Litaf, Coq3, Hbp1, Rassf3, Il15ra, Selenof,
Asb3, Serpinb6b, Fam168b, Pmp22, Prtg, Nedd9, Spidr, Xrcc2, Tecr, Tm7sf3, Zng1, Kif4, Uba1, Plrg1, Ppib, Ccdc167, Armcx2, Pkmyt1, Sf3b2, Camk4, Aifm1, Bdp1, Zbtb24, Fbxo30, Nus1,
Sars1, Hdac4, Ier3, Tfip11, Dot1l, Ccdc88c, Adh1, Naa35, Zfp704, Ripk2, Traf3, Uty, Usp3, Xpnpep3, Slc25a15, Shc4, Eif2a, Tmf1, Rap2b, Tmem33, Ppp3cc, Specc1, Sgk1, Acsm3, Tmem119,
Gm42878, Nrn1, Mtf2, Fbxl5, Hp1bp3, AI182371, Brinp3, Zc3h6, Cd53, Inip, Bnc2, Pik3r1, Ltbp1, Acaca, Eif3e, Fn1, Pipox, Ndrg2, Rasal2, Cacna1d, Etf1, Trak2, Eef2k, Mrpl1, Hnrnpdl,
Kynu, Rhoc, Il21, Trpm7, Usp14, Spin4, Gnb1, Pdcd6, Exoc1, Csk, Tmem45a, Ets1, Slc30a4, Peli1, Bst2, Ggnbp2, Ccnj, Nbea, Tbx15, Il17rd, Heatr5a, Med26, Psma4, Cgrrf1, Pgpep1,
Dock6, Fech, Sh3kbp1, Map3k5, Parp3, Slc36a4, Wdr26, Irf2bp2, Sik3, Ccdc127, Hmgcs2, Ro60, E2f8, Zfp280b, Helz2, Bicc1, Gpr63, Dhx16, Tepsin, Usp40, Pcolce, Trappc5, Fnbp1l, Crnkl1, Csnk1g1,
Plxna1, Ap3m1, Sc5d, Acer2, Cab39, Tapbp, Ttll4, Gorasp2, Ythdc2, Susd3, Maip1, Stradb, Adora2b, Ptgfrn, Tapt1, Mysm1, Dennd10, Cdk2ap2, Gopc, Galt, Mbnl1, Ube2o, Hdlbp, Zfp260, Ces2a,
Rpn1, Npc1, Kdm6a, Rgl1, Cnbp, Tsg101, Prpf39, Tbpl1, Larp4b, Gnpat, Sigirr, Dap, Csrnp1, Eif3l, Crip2, Slmap, Exoc6b, Sos1, Thoc1, Armh3, Eri1, Fbxo9, Acvr2b, Rps6ka5, Tacc3,
Dmxl1, Aox1, Ptgir, Pde3b, Dglucy, Pcdh1, Atp1b3, Mrpl3, Slc10a1, Tbcel, Tnik, Yipf4, Parn, Ms4a6b, Trmt10b, Slc2a3, Aspscr1, Rcor3, Snx2, Faap24, Usp49, Stac3, Oxct1, Bnip3l, Cyrib,
Carmil2, Pik3r2, Bcl2l1, Serpind1, Nsdhl, Rab7, Alkbh8, Abca3, Dnajc7, Pkd1, Vps54, Smpdl3a, Jpt1, Ca3, Pigu, Pacs1, Eftud2, Cdk13, Zfp639, Zfp831, Cc2d1b, Ube4b, Nucleolin, Ireb2, Phip,
Swt1, Qrich1, Ncbp1, Prmt1, Cyb561d1, Ccne2, 6030458C11Rik, 2310022A10Rik, Tuft1, Galc, Smtn, Ssr2, Rmdn1, Vps26a, Sfpq, Stt3a, Camk2n1, Map7, Dvl2, Nfatc1, Inpp5a, Hcls1, Lage3, Pgp, Adamts2,
Kat2b, Irgm1, Slc44a2, Bckdk, Xpo1, Lrig3, Trak1, Eef1b2, Samd8, Sds, Nr1d1, Gstm7, Alg11, Nup107, Cebpz, Chek2, C87436, Lmln, Smad7, Spryd3, Cops2, Gm28035, Npas2, Snx7, Hbegf,
Plpp3, Spcs3, Rpa2, Zmynd8, Aktip, Ddx42, Gbp2b, Taf1, Add3, Neo1, Tor1aip1, Aamp, Abce1, Alcam, Fchsd2, Aig1, Baiap2l1, Kdm5b, B4galt1, Rab31, Zfp638, Bcl2l11, Mllt10, Cps1, Eaf1,
Samd4, Samd1, Id3, Thoc2, Scai, Med18, Nmt1, Nol12, Dut, Pml, B3gnt2, 4921524J17Rik, Srd5a3, Rrn3, Rabgap1, Zbtb18, Stbd1, Urb1, Ube3c, Usp15, Serinc1, Slc52a2, Med13, Uggt2, Haus8,
Ssrp1, Slc35a2, Knl1, Ep400, Jade2, Rpn2, Btg3, Ddhd1, Mnt, Angptl3, St6gal1, Alyref, Slc3a1, Elp5, Trmt1l, Nfu1, Dnajc1, Mapk8, Pbdc1, Col5a3, Il13, Focad, Arhgef18, Fam222b, Hivep3,
Kmt2a, Zfp512b, Iqsec1, Arid4a, Sympk, Rab43, Ints6, Socs6, Kctd18, Brd3, Xab2, Camsap2, Slc30a5, Nup153, Lrrc58, Timm10, Nup98, Socs2, Rai14, N4bp1, Tox4, Tmem214, Pkn1, Gfm2, Dusp6,
Yipf3, Moap1, Rbms2, Utp20, Arhgef7, Ell2, Igip, Gmeb2, Fem1a, Mlxipl, Ccdc80, Zfp462, Chchd1, Abhd10, Chrnb1, Hipk2, Wee1, Hdac7, Pnisr, Entr1, Stat5b, Anln, Thrb, Fam32a, Akap17b,
Tmem170b, Snx5, Pikfyve, Me2, Cdk11b, Eepd1, Gpt2, Cyth3, Kdm5a, Evi5, Usp21, Ddr2, Slco1a1, Pkp4, Isg20l2, Dnaja4, Egln3, Rspry1, Avl9, Ptprg, Dpysl2, Rufy2, Eno2, Per3, Sgms1,
Wipf1, Palb2, Kcnq5, Parp4, Tomm40l, N4bp2l2, Rrm2, Dazap1, Ccdc117, Ntng2, Entpd5, Fbn1, Btla, Arcn1, Crk, Ndst2, Ogfr, Ndufb9, Tnfaip3, Ccn4, Pex6, Ccnc, Ppp6c, Tubb6, Il2ra,
Pdcl, Tmem183a, Parva, Clasp2, Akap13, Zyg11b, Casd1, Kmt2e, Lox, Tbkbp1, Trpc4ap, Epb42, Utp6, Slc2a1, Vkorc1l1, Rasa1, Phkg2, Cpeb4, Dock11, Ocln, Ash2l, Atic, Ifngr2, Ankrd33b, Cenpb,
Slc25a3, Iqgap2, Zfp60, Prune2, Btg1, Creb3l2, Mxi1, Lifr, Heatr1, Bscl2, Srsf2, Rnf138, Zbtb6, Fmo3, Kat6b, Scaf8, Parp2, Stxbp1, Thoc7, Pgm2l1, Ubl5, Hapstr1, Abl2, Ppp1r35, Bcap31,
Cmtm4, Ska2, Tank, Cdc42, Phf10, Cand1, Sec63, Ywhaz, Trim36, Ncoa1, Rxra, Kdm2a, Acap2, 2510009E07Rik, Hps3, Bub1, Bcar1, Trim27, Uevld, Mbnl3, Tubgcp5, Il1rap, Ndst1, Fam20c, Tnfrsf21,
Nxpe2, Ccng2, Col3a1, Ankrd49, Dpm1, Rgcc, Paqr4, Ddx39b, Sox6, Sft2d2, Ptpn22, Pja2, Hspb8, Ttc14, Gtf2b, Atp5f1c, Sult1d1, Zfp456, Maml1, Atp8b4, Morc3, Rnasek, Zdhhc16, Xpot, Tnpo1,
Coro1c, Tcf4, Gosr1, Csf1r, Atp2b1, Ids, Derl1, mt-Nd5, Nlk, Gbp4, Ca13, Dnaaf9, Ip6k1, Utp25, Man2a1, Snapc1, Pcyt1a, Prmt9, Agbl5, Tent4b, Armc8, Pi4ka, Parp1, Wdr20, Rb1cc1,
Tgfbr3, Wbp4, Ubr1, Cdk12, Slc27a5, Braf, Dagla, Npepps, Actr6, Zfp91, Ecm1, Txnip, Aplp2, Taf1b, Fndc3b, Crtap, Suds3, Ddx19a, Vdac1, Fxr1, Atg2a, Rmnd5b, Upf1, Tanc1, Rab11fip3,
Fastk, Ahsa2, Tenm3, Eif4e2, Slc25a28, Tube1, Ccdc97, Rps26, Ogdh, Slc27a1, Mef2d, Slc25a4, Akirin1, Polr2h, Psmd13, Srebf1, Ankrd13c, Sirt7, Apoa4, Sgsm3, Prkci, Csrp3, Tomm6, Tab3, 1600012H06Rik,
Klhl5, Prodh, Lrrc40, G6pc1, Cited2, B3galnt2, Slc44a1, Sar1b, Adnp2, Rbms1, Kcnn4, Ralgps1, Tnrc6b, Cbl, Gzma, Ppm1l, Ttn, Arel1, Pirb, Hspb2, Cript, Pcdhb17, C2cd5, Ddx24, Fbxl14,
Firrm, Edem3, Mtmr6, Casp8, Fancb, Cp, Hexa, Igf2r, Rabggta, Ergic3, Adgrg1, Amigo2, Tbc1d2b, Ssbp3, Usp37, Zfp472, Rab6a, Aptx, Sppl2b, Tmem70, Pwwp3a, Pepd, Cnot6, Psmb9, Tceanc,
Rhoq, Utp15, Klf9, Rmnd5a, Esf1, Zdhhc17, Stard6, Rnf6, Hnrnpa2b1, Polr1a, Bambi, Gxylt1, Sparc, Rack1, Arhgdib, Aak1, C1qa, Aldh3a2, Myadm, Vamp3, Bcl10, Cyp2c23, Higd1a, Abcc1, Nsmf,
Txndc11, Eif4a2, Dph6, Ubap2, Mylip, Acsl4, Ubac1, Brd9, Cpd, Dynlt3, Eif3c, Zdhhc20, Lrrc59, Hexim1, Ppp1r16b, Gtf2h5, Paip2, Rabl2, Apbb1ip, Naa15, Tlr3, Reep5, Arhgap25, Timp2, Kctd20,
Hnrnpk, Alg2, Max, Arl14ep, Nek2, Fam91a1, Eef1akmt1, Tbc1d14, Herc2, Mier1, Cxadr, Atp11c, Bmpr2, Dnajc21, Xpnpep1, Las1l, Map2k3, Mylk2, Foxj3, Ccdc71l, Notch2, Rab5c, Ahnak2, Xpo7, Zfp652,
Marf1, Pclaf, Mios, Junb, Dele1, Chd2, Abl1, Kctd9, Usp31, Actr2, Pcbp2, Runx2, Bfar, Ldah, Thop1, Lmod2, Eea1, Kmt5a, Slc48a1, Bag6, Zfp865, Becn1, Mindy3, Galnt12, Fbxo34,
Edrf1, Fads3, Itgb6, Map3k1, Smpdl3b, Ajuba, Pgrmc2, Matn2, Stat2, Arhgap12, Pnrc1, Psme3, Snx4, Zfp445, Cacfd1, Nemp2, Ptpn23, Hook1, Pard6b, Rnf19b, Atl2, Ndufa10, Fh1, Acer3, Tdrkh,
Ilrun, Zfp654, Mosmo, Itga5, Arvcf, Zic1, Aacs, Fam3c, Tmbim6, Magi3, Pigx, Dnajb14, Plod2, Ago3, Mindy1, Coasy, Spen, Dbt, Trappc13, R3hcc1l, Pla2g6, Steap2, Ubl7, Prpf18, Zap70,
Rab39a, Nrip1, Josd1, Ablim1, Slx1b, Retreg1, Xrn2, Rnf157, Xylt1, Bclaf1, Kctd11, Serpina6, Trappc12, Mettl15, Rps6ka4, Ttc9, Ulk2, Adgra3, Ikbke, Taf13, Atrnl1, Chst15, Slc12a6, Atp6v0a1, Abcg1,
H3c11, Plcxd2, Ugt3a2, Gnpda2, Fam114a1, Efhd2, Tbc1d23, Synpo2, Sptbn1, Zfp820, Sec11a, Ubxn2b, Itga6, Rnf217, Dynll2, Zfp385b, Mdn1, Etfa, Dab2, Capns1, Dmpk, Tgfb2, Socs1, Coa4, Fst,
Cul5, Chmp2b, Ppp1r11, Iws1, Vcl, Acat2, Virma, Tgs1, Fkbp1a, Sike1, Stard7, Polr2a, Arfip2, Ttc33, Pola1, Hes1, Osbpl2, Xrcc6, Slc7a2, Bod1l, Hjv, Abcg3, Lpin1, Osbpl3, Tmem94,
Ednra, Blcap, Plekha2, Rnf115, Armc1, Ctnna1, Strip1, Phb2, Appl2, Ero1a, Skida1, Fbxo32, Sh3bp5, Etnk2, Vipas39, Actr1b, Srek1ip1, Arl4c, Ugp2, Syne2, Dmtf1, Exoc4, Aldoa, Sec23a, Llgl2,
Sh3glb1, Thbs1, Gabbr1, Got2, Mief1, Acbd5, Sin3a, Coq5, Ccnh, Scml4, Nudt7, Foxk2, Kif11, Tmem176a, Chd3, Slc37a3, Tsku, Klhl7, Hnrnpu, Elmod2, Cldn12, Osbpl7, Cavin1, Ufsp2, Lclat1,
Rab13, Bcl3, Klhl28, Clmn, Zfp52, Colec10, Impact, Itpkb, Mat2b, Gpc1, Tm4sf1, Mtm1, Ppp1r21, Igfbp7, Hivep2, Katnbl1, Smap2, Rps6ka3, Gna12, Sfxn3, Gm20547, Cpt2, Trir, Atmin, Egr2,
Lpcat3, Zfp141, Tpp1, Fam20a, Sorbs2, Polm, Rere, P4ha1, Dapk2, Ogt, Rimoc1, Gulp1, Slc16a3, Mthfr, Dock10, Eny2, Rnf111, Maoa, Snx13, Ifnar1, Puf60, Rap2c, Sfr1, Cdk14, Pgd,
Naa30, Ubr3, Myod1, Lipt1, Oxsm, Ppme1, Gnb5, Ltn1, Kifap3, Ddx52, Tm9sf3, Ankmy2, Cds2, Polr2e, Rhot2, Hemk1, Zbtb10, Smc6, Lamtor1, E130308A19Rik, Stxbp3, Msi2, Ficd, Bcat1, Ppp2r3a
